Disease: multiple intestinal atresia
Species: Homo sapiens
Database: Rat Genome Database disease ontology annotations
Description: An intestinal disease characterized by the presence of numerous atresic segments in the small and large intestines that has material basis in homozygous or compound heterozygous mutation in the TTC7A gene on chromosome 2p21.
Identifier: DOID:14671
Synonyms: familial intestinal polyatresia syndrome; FIPA; gastrointestinal defects and immunodeficiency syndrome 1; GIDID1; MINAT; multiple gastrointestinal atresias
Parent terms: is a autosomal recessive disease; is a intestinal atresia; is a Gastrointestinal defects and immunodeficiency syndrome
Evidence codes: EXP inferred from experiment; IAGP association of genotype and phenotype

Genes annotated directly (1):
- TTC7A (tetratricopeptide repeat domain 7A): EXP from CTD; IAGP from ClinVar; IAGP from OMIM; 10 more
